Transcription factor: ZNF765 (zinc finger protein 765)
Species: Homo sapiens
Database: ChEA3 tissue library, endocrine glands
Content: genes co-expressed with the factor in samples of this tissue

Co-expressed genes (300):
RP11-241F15.7, RP11-323I15.3, SOAT2, SLC39A5, CTD-2265D6.2, CSNK1A1P1, RPL23AP6, GAGE2E, RPL11P5, OR5AK1P, TRAF6P1, RP11-768G7.1, RP11-126O22.10, RAC1P3, DYNLL1P6, RP11-244N20.7, SUB1P3, PTP4A1P4, RP11-61G24.1, ATP5MGP5, PGBD4P8, GAGE13, PGAM3P, MT2P1, KCTD9P1,
RPL17P1, HSPE1P1, CTD-2347I17.1, KRTAP3-1, RP11-216N21.2, RPL23AP8, NDUFB9P2, PCMTD1P1, RP11-107C16.2, SINHCAFP2, GOLGA6L11P, OR13G1, YWHAEP7, KB-1562D12.3, EDDM3B, RP11-269C4.1, RPF2P1, GAGE12F, GAGE12G, RP11-259P6.3, RP3-509I19.1, HMGB1P44, CPA2, AC254788.1, LRRC55,
GAGE2A, AC105399.2, RP11-534L6.3, RP11-256G5.1, RP11-618N24.1, RPS27L, HIGD1C, BARHL1, RPL38P4, RP11-1305N21.3, RBMS1P1, RP11-53I6.1, LHX5, AGAP13P, CTD-2014N11.1, MT1HL1, ARPC3P2, RPL31P63, CTC-260E6.9, SPRR2A, RP11-283C24.2, EFHB, RP11-23F23.3, RP11-157L10.1, MT1B,
AC072061.2, AC092642.1, CH17-13I23.3, FAM220BP, FAM220CP, RP11-177A2.5, RP3-415N12.1, PPIAP3, RP11-476M19.1, RPL23AP80, MARCHF11, RPL31P33, AC009517.2, ACKR4, STON1-GTF2A1L, BNIP3P1, NDUFAF4P3, SAMD7, MT1H, RPS27P27, EIF3KP1, LGALS7, RP11-507K13.6, RP11-671E7.1, RPL18AP8,
SPRR2D, RP11-448G4.2, ACRV1, SNRPCP20, PPIAP32, NAT2, RP11-819M15.2, MAD2L1BP, EMBP1, RANP5, AP000797.2, RP11-460G11.2, DBIL5P2, RP11-296O14.1, RP11-299L17.1, RP11-337A23.5, DPPA5, RP11-448N11.2, RPL17P43, GAGE1, RPS15AP38, RP11-848G14.2, AC104978.1, CRHR1, SLC25A3P1,
ZNF557, PHACTR2P1, NKX1-2, RP11-297B17.2, AP000361.2, RPL7P39, OR2J3, HSPE1P18, POU5F1B, UBA52P5, PRTN3, RP11-764I5.1, VILL, AC005682.6, TRIAP1, RP11-163G10.2, CTNNA3, CTD-2022H16.3, SCGB2A1, NAP1L4P3, UQCRBP1, HSPA8P16, CELA3B, RP3-467N11.2, RP11-259F16.3,
RPL32P28, ABCG5, ATP5MC1P7, RP11-463H24.1, ECT2L, GOLGA6L17P, RPS2P44, RP11-445N18.3, RP11-260N14.1, FAHD2CP, NACA2, RP11-2J18.1, NBPF2P, RPS10P16, AOX2P, DHX9P1, COX7A2P2, RPS26P54, ZBTB8OSP2, RPS6P22, PRRT1, RP5-1120P11.4, RP1-34B20.4, GDF5, ATP5MGP2,
SPRR2F, CALM2P3, CTC-281F24.2, CXXC1P1, C3orf86P, FLVCR1, BDKRB1, HSPB1P1, ALDOAP1, RP11-543B16.1, PSMC1P9, RPL23AP17, RP11-587D21.1, CTD-2528L19.4, CTC-278L1.1, TERB2, RPS15AP16, RAC1P5, CTA-253N17.1, RPL23AP91, SLC35G5, PPIAP6, FBXW10B, GKAP1, RPS2P48,
DDB2, NOS1, RP11-480N24.4, KB-1090H4.2, AZU1, RP11-631M6.2, HSPE1P9, RP11-428G5.7, EIF1P3, RAET1K, RP11-399N22.3, RPS20P14, FBXO40, AC079922.2, NDUFB10P1, MEIOC, FMO4, LILRB3, GOLM2P1, AC007365.4, RMND1, RP11-692N5.2, TPSG1, COX4I1P1, METTL21EP,
RP11-436H11.1, RPP25, CMC1, RP11-520P18.1, ZKSCAN7, CWC15, NDUFB6, BRMS1L, AC004692.5, SLC22A2, RP11-60C6.5, RP11-112N23.1, ALDOC, FAS, KLRC1, RPL26P37, RPS15AP40, RP11-241F15.1, ZNF331, CTD-2013N17.1, P2RX7, RPL12P28, C8orf44-SGK3, MTCYBP19, ATP5MGL,
BRPF1, ZNF197, RPL5P35, RPS19P1, HHLA2, GDPD1, RP11-355O1.7, RP11-466F5.3, H3P44, RP5-961K14.2, RP11-120B7.1, RP11-416L21.1, CRIPT, LPO, CASP7, TSLIG1, ZNF962P, RP11-345P4.6, MRPS31, NAP1L1P3, FILIP1, LRRC74B, RPS10P27, RP11-157F20.1, COL24A1,
HMGN2P3, FAM86C2P, EEF1A1P33, EXOC3L1, SAXO2, GRIK1, RPL5P27, RPL19P20, CYP2D7, RPL31P49, RPL7P58, GAPDHP29, UBBP2, YWHAZP5, LDHAL6CP, RP11-162A23.5, RPS15AP10, STRC, RPS8P3, AC111155.1, CTD-2521M24.13, HOXA3, RP11-175P13.3, FRG1CP, RPS15AP11
